Hif1an
Mus musculus, miEAA, miRTarBase mature

microRNAs (18):
mmu-miR-466k mmu-miR-466f-3p mmu-miR-362-3p mmu-miR-1187 mmu-miR-467f mmu-miR-466p-5p mmu-miR-351-5p mmu-miR-466i-5p mmu-miR-466d-5p mmu-miR-466i-3p mmu-miR-125a-5p mmu-miR-125b-5p mmu-miR-466a-5p mmu-miR-466e-5p mmu-miR-19b-3p mmu-miR-329-3p mmu-miR-466l-5p mmu-miR-672-5p
